negative regulation of chemokine production
Canis lupus familiaris, Gene Ontology annotations

Any process that stops, prevents, or reduces the frequency, rate, or extent of chemokine production.

Identifier: GO:0032682
Synonyms: down regulation of chemokine production; down-regulation of chemokine production; downregulation of chemokine production
Parent terms: is a negative regulation of cytokine production; is a regulation of chemokine production
Regulates: negatively regulates chemokine production
Child terms with annotated genes: negative regulation of chemokine (C-X-C motif) ligand 9 production (1); negative regulation of monocyte chemotactic protein-1 production (3); negative regulation of macrophage inflammatory protein 1 alpha production (1); negative regulation of chemokine (C-C motif) ligand 5 production (1); negative regulation of IP-10 production (2); negative regulation of chemokine (C-X-C motif) ligand 2 production (2)
Aspect: biological process
Evidence codes: IEA electronic annotation

Genes annotated directly (1):
- F2RL1 (F2R like trypsin receptor 1): involved in, IEA

Further genes annotated to more specific terms (6):
MEFV, OAS1, NR1H4, C1QTNF3, SOCS5, OAS3
